Organism: Homo sapiens
Source: miEAA, miRWalk GO mature

microRNAs (36):
- hsa-let-7a-5p
- hsa-let-7d-5p
- hsa-miR-1-3p
- hsa-miR-103a-3p
- hsa-miR-10a-5p
- hsa-miR-124-3p
- hsa-miR-128-3p
- hsa-miR-132-3p
- hsa-miR-141-3p
- hsa-miR-155-5p
- hsa-miR-15b-5p
- hsa-miR-16-5p
- hsa-miR-192-5p
- hsa-miR-193b-3p
- hsa-miR-196a-5p
- hsa-miR-200a-3p
- hsa-miR-200b-3p
- hsa-miR-200c-3p
- hsa-miR-21-5p
- hsa-miR-215-5p
- hsa-miR-24-3p
- hsa-miR-26b-5p
- hsa-miR-27a-3p
- hsa-miR-30a-5p
- hsa-miR-32-5p
- hsa-miR-335-5p
- hsa-miR-34a-5p
- hsa-miR-361-5p
- hsa-miR-365a-3p
- hsa-miR-429
- hsa-miR-484
- hsa-miR-633
- hsa-miR-744-5p
- hsa-miR-92a-3p
- hsa-miR-93-3p
- hsa-miR-98-5p

microRNA set: GO0006796 phosphate containing compound metabolic process
